Sotalia guianensis: curated Gene Ontology annotations
Source: UniProt-GOA
Evidence codes: ISS sequence or structural similarity

mitochondrial inner membrane (cellular component, GO:0005743)
- MT-CYB (Cytochrome b): located in, ISS
